Organism: Homo sapiens
Source: miEAA, MNDR precursor

microRNAs (4):
hsa-mir-100, hsa-mir-125b-1, hsa-mir-133b, hsa-mir-497

microRNA set: Ischemic cardiomyopathy
